Organism: Homo sapiens
Source: Harmonizome dataset COSMIC Cell Line Gene Mutation Profiles
Set type: cell line
Association: gene-cell line associations by mutation of gene in cell line
Measurement: gene mutation by data aggregation

Genes (292):
CPE, KPNB1, XPO1, GBX2, TIAM1, AFG1L, VPS50, DCHS2, GYG2, DDX43, MUC4, AHNAK, KCNJ12, NTNG1, HEPH, SDSL, SACK1B, FAM114A2, APBB1, ZSCAN1, ACACB, PCDHB16, SPRED2, EXOSC4, PTPRN2,
ADAMTS13, CTR9, BBS2, NLRP8, FBXW7, UQCRC1, ANO8, PCDH15, CRYBB3, PIP5K1C, TINAGL1, DYRK4, CDH15, ZBTB7C, OR56A1, KLHL42, GPR68, HBS1L, HIC2, VWA8, AKAP12, DHX38, EVPL, SALL3, ATN1,
LILRA2, OR13C3, PSCA, MRPL46, RASAL2, CCDC144A, TSLIG3A, TRPV6, SLC28A2, ZNF296, PABIR3, ADAMTS20, NUTM2G, SLC25A34, ATP2B1, LAYN, OR13C4, MAGEE1, KRAS, SERPINI2, HS6ST1, EN1, LTN1, TRMT44, PRKDC,
MPV17L2, COBL, GBP1, ZNF91, OR5L2, LOC390956, NCOR2, SYT10, MUC12, FSTL5, PHRF1, PDZK1IP1, EPHB1, TIE1, MVB12B, OR10J5, PGM3, SCN8A, TFPI2, OR8J1, FREM2, MMP10, PDIA5, NEU4, ARHGAP19,
TP53, OR52A4P, KPNA7, PDE4DIP, RANBP2, ABCC1, POM121L4P, PIGO, SMAD2, ADIPOQ, NUMA1, FCER1A, PITPNM1, AP1G2, ACTC1, TLR2, SURF6, ATP5PB, NFATC4, ARHGAP10, PGLYRP3, OR4D6, SVEP1, REST, CPNE4,
CATSPER1, THOC2, POGLUT2, TEKT5, SENP6, GZF1, SFRP2, FREM3, TIMELESS, CRISPLD2, KLK12, CAMSAP1, TGM1, TTC3, KRTAP5-2, EXO5, DNAH10, ADAMTS18, NSMCE3, UBR4, ABCG1, POM121L2, GNAS, MUM1, LOC541473,
SNX18, AXIN2, FNDC8, PASK, HTR5A, TSEN2, CFAP65, EPB41L4A, PIWIL1, SHROOM3, USP20, TNFRSF10C, LIPE, CENPP, TTN, ZNF430, SMAD3, DDX50, CHRNG, NADK2, SIPA1L1, NDST3, COL11A2, VWF, IL16,
FAM178B, ZNF30, CAND2, KRTAP9-3, SIK3, ABCA13, RIN3, PCSK2, PITPNM2, PRKD1, CCAR2, ABCC3, PLEKHA6, GPX1, DDX55, SCRIB, PLXND1, PCDH17, PRDM14, KCNE5, RALGPS2, PRAME, DENND10, KCNJ11, ZNF274,
SEPTIN10, PKN1, FKBP6, RPLP1, TJP2, STAC2, ADGRB1, HAPLN4, TSPAN10, PLA2G4C, PKLR, TPR, ZNF283, LRP1, SYNM, RELB, SRGAP3, HOXB4, MED12L, CENPF, ST7L, ZRANB3, FGF17, KCNU1, WARS1,
HNRNPCL1, MMP19, IFT80, ANK3, ARHGDIA, SPEN, FRMD6, ANKRD36, PLCE1, PCOLCE, DPY19L3, CPNE6, CFAP45, COMMD8, TMEM140, OGDHL, PCNX1, TRIM5, XRCC6, ADAM22, OTULIN, SPATA24, SUSD1, CACNA1E, AP1S1,
RTL6, CYGB, FZD5, ORM1, SPICE1, AMPD2, ANO2, PEX16, TMEFF1, NBAS, IGSF8, COL6A5, MYADM, UBAP2, FASTKD4, BRWD1, FUS, PCSK5, ADAM30, PNMA8B, DOP1B, ALG1, MBD5, SCRT2, MST1,
H1-5, PTH2R, SFMBT2, ZNF17, DNASE1L1, ITGA7, SNX19, SLC8A1, TRAPPC12, KRT71, APC, CSPG4, SCNN1B, PLA2G12A, ETV5, ASTE1, CLCN4

Set: CL-11
Human lung adenocarcinoma cell line. (BRENDA Tissue and Enzyme Source Ontology, BTO_0003341)
